GO term: chemorepellent activity
Species: Macaca mulatta
Database: Gene Ontology annotations
Description: Providing the environmental signal that initiates the directed movement of a motile cell or organism towards a lower concentration of that signal.
Identifier: GO:0045499
Synonyms: chemorepellant activity
Parent terms: is a receptor ligand activity
Aspect: molecular function
Evidence codes: IBA biological aspect of ancestor; IEA electronic annotation

Genes annotated directly (1):
- SEMA3F (semaphorin 3F): enables, IBA; IEA

Genes annotated directly: enables, IBA (21):
SEMA3D, SEMA6D, SEMA5A, SEMA4D, SEMA3C, NRG1, SEMA4B, SEMA3E, SEMA3A, SEMA6B, SEMA5B, SEMA6A, SEMA4C, SEMA3G, SEMA3B, SEMA4A, SEMA6C, SEMA4F, SEMA4G, SEMA7A, NRG3

Genes annotated directly: enables, IEA (6):
APOA1, DPP4, EPHA7, FLRT2, FLRT3, SLIT2
